PMC5173167 F1
Homo sapiens, Enrichr library PFOCR Pathways 2023

Study: PMC5173167
Set type: genes read from a pathway figure of a published paper
Resource: https://pfocr.wikipathways.org/

Genes (9):
- MMP9 (matrix metallopeptidase 9)
- CXCL12 (C-X-C motif chemokine ligand 12)
- PCX
- MYC (MYC proto-oncogene, bHLH transcription factor)
- CCL2 (C-C motif chemokine ligand 2)
- CCL12
- ARG1 (arginase 1)
- PC (pyruvate carboxylase)
- CXCL5 (C-X-C motif chemokine ligand 5)
